# 3-hydroxybutyryl-CoA epimerase activity

Organism: Pseudomonas aeruginosa PAO1
Source: Gene Ontology annotations
Aspect: molecular function
Evidence codes: IEA electronic annotation

Catalysis of the reaction: (S)-3-hydroxybutanoyl-CoA = (R)-3-hydroxybutanoyl-CoA.

Genes annotated directly (1):
- fadB: enables, IEA

Identifier: GO:0008692
Parent terms: is a racemase and epimerase activity, acting on hydroxy acids and derivatives
